Organism: Homo sapiens
Source: Enrichr library Enrichr Submissions TF-Gene Coocurrence
Set type: genes that most often occur with a transcription factor in gene lists submitted by users
Resource: http://amp.pharm.mssm.edu/Enrichr

Genes (299):
ACO2, ACTB, ACTG1, AHCY, ALDOA, ANXA2, APEX1, ATP5F1A, ATP5F1B, ATP5F1C, ATP5F1D, ATP5MC3, ATP5MF, ATP5PB, ATP5PD, ATP5PO, B2M, BHLHE40, C1QBP, CALR, CCT2, CCT3, CCT4, CCT5, CCT6A,
CCT7, CCT8, CDK4, CFL1, CHCHD2, CLTC, CNBP, COX4I1, COX5A, COX6B1, COX7A2, COXFA4, CS, CSE1L, CSTB, CTDSP2, CYC1, CYCS, DBI, DDOST, DDR2, DDX21, DDX5, DHX15, DNAJA1,
DYNLL1, EDF1, EEF1A1, EEF1B2, EEF1D, EEF1G, EEF2, EIF1, EIF3B, EIF3D, EIF3E, EIF3F, EIF3G, EIF3I, EIF3K, EIF3L, EIF4A1, EIF4A3, EIF5A, ENO1, EPRS1, ERH, FAU, FBL, FKBP4,
FTH1, GAPDH, GARS1, GNAS, GOT2, GPI, GPX4, GSTP1, H2AZ1, HDGF, HINT1, HMGB1, HMGB2, HMGN1, HNRNPA1, HNRNPA2B1, HNRNPAB, HNRNPC, HNRNPD, HNRNPH1, HNRNPK, HNRNPM, HNRNPU, HSP90AA1, HSP90AB1,
HSP90B1, HSPA5, HSPA8, HSPA9, HSPB1, HSPD1, HSPE1, ILF2, IMPDH2, ITM2C, KARS1, KPNA2, KPNB1, LDHA, LDHB, LGALS1, MCM2, MCM7, MDH1, MDH2, MIF, MRPL41, MRPS12, MRPS7, MTHFD1,
MYH9, MYL6, NACA, NAP1L1, NCOA3, NDUFAB1, NDUFB9, NHP2, NME1, NOP56, NOP58, NPM1, NUCLEOLIN, ODC1, P4HB, PA2G4, PABPC1, PAICS, PARK7, PCBP1, PCNA, PDIA6, PEBP1, PFN1, PGAM1,
PGK1, PHB1, PKM, POLR1B, PPA1, PPIA, PPIB, PPP1CA, PRDX1, PRDX2, PRDX3, PRDX5, PRDX6, PRMT1, PRNP, PSAP, PSMA1, PSMA2, PSMA4, PSMA5, PSMA6, PSMA7, PSMB1, PSMB3, PSMB4,
PSMB5, PSMB6, PSMC3, PSMC5, PSMD2, PTBP1, PTGES3, PTMA, RACK1, RAN, RANBP1, RPL10, RPL10A, RPL11, RPL12, RPL13, RPL13A, RPL14, RPL15, RPL17, RPL18, RPL18A, RPL19, RPL21, RPL22,
RPL23, RPL23A, RPL24, RPL26, RPL27, RPL27A, RPL28, RPL29, RPL3, RPL30, RPL31, RPL32, RPL34, RPL35, RPL35A, RPL36, RPL37A, RPL38, RPL4, RPL5, RPL6, RPL7, RPL7A, RPL8, RPL9,
RPLP0, RPLP1, RPLP2, RPN1, RPN2, RPS10, RPS11, RPS13, RPS14, RPS15, RPS15A, RPS16, RPS17, RPS18, RPS19, RPS2, RPS20, RPS21, RPS23, RPS24, RPS25, RPS26, RPS27A, RPS28, RPS29,
RPS3, RPS3A, RPS4X, RPS5, RPS6, RPS8, RPS9, RPSA, RUVBL2, SERBP1, SET, SLC25A3, SLC25A5, SNRPB, SNRPD2, SNRPD3, SOD1, SRSF1, SRSF2, TAGLN2, TALDO1, TCP1, TFRC, TPI1, TPT1,
TRAF3, TRIM28, TUBA1A, TUBA1B, TUBA1C, TUBB, TUBB4B, TUFM, UBA52, UBC, UQCRC1, UQCRC2, UQCRFS1, UQCRQ, VCP, VDAC1, VDAC2, VIM, YBX1, YBX3, YWHAB, YWHAE, YWHAQ, YWHAZ

Gene set: PHB2
